Organism: Homo sapiens
Source: Harmonizome dataset GeneSigDB Published Gene Signatures
Set type: PubMedID
Association: gene-PubMedID associations by PubMedID of publication reporting gene signature
Measurement: association by data aggregation

Genes (47):
SOCS3, ITGAX, CLEC4E, LY96, CPVL, SCIMP, P2RY13, FERMT3, CLEC6A, HCK, SLAMF7, HAVCR2, ITGB2, IL10RA, MPEG1, THEMIS2, SLC15A3, CSF2RA, RGS1, IL2RG, NCF1, RFC1, CSF2RB, ANPEP, PSTPIP2,
CD180, SOD2, MYO1F, HCLS1, FPR3, ITGAM, RNASE6, IRF8, SLAMF8, SERPINE1, CLEC7A, CSF1R, EGR2, HLA-DQB1, MTHFD2, FYB1, SNX10, GBP5, IGSF6, PILRA, HLA-DRB5, JUNB

Gene set: 20194811-Figure1b
Study: PMID:20194811
Link: http://genesigdb.org/genesigdb/signaturedetail.jsp?signatureId=20194811-Figure1b
